immunoglobulin complex, circulating
Canis lupus familiaris, Gene Ontology annotations

An immunoglobulin complex that is secreted into extracellular space and found in mucosal areas or other tissues or circulating in the blood or lymph. In its canonical form, a circulating immunoglobulin complex is composed of two identical heavy chains and two identical light chains, held together by disulfide bonds. Some forms of are polymers of the basic structure and contain additional components such as J-chain and the secretory component.

Identifier: GO:0042571
Synonyms: antibody
Parent terms: is a immunoglobulin complex; is a extracellular protein-containing complex
Child terms with annotated genes: IgA immunoglobulin complex, circulating (2); IgM immunoglobulin complex, circulating (1)
Aspect: cellular component
Evidence codes: IBA biological aspect of ancestor

Genes annotated directly: part of, IBA (7):
- A0A8I3P2N6
- IGHM
- P01874
- A0A8I3NRC4
- A0A8I3S934
- A0A8I3P2V1
- A0A8I3PJN5

Further genes annotated to more specific terms (2):
- JCHAIN (joining chain of multimeric IgA and IgM)
- PIGR (polymeric immunoglobulin receptor)
